GO term: nuclear-transcribed mRNA catabolic process, no-go decay
Species: Caenorhabditis elegans
Database: Gene Ontology annotations
Description: The chemical reactions and pathways resulting in the breakdown of the transcript body of a nuclear-transcribed mRNA with stalls in translation elongation.
Identifier: GO:0070966
Synonyms: no-go decay; no-go mRNA decay; nuclear-transcribed mRNA breakdown, no-go decay; nuclear-transcribed mRNA catabolism, no-go decay; nuclear-transcribed mRNA degradation, no-go decay
Parent terms: is a nuclear-transcribed mRNA catabolic process
Aspect: biological process
Evidence codes: IBA biological aspect of ancestor; IEA electronic annotation

Genes annotated directly (1):
- pelo-1 (Protein pelota homolog): involved in, IEA; IBA
